GO term: double-strand break repair via break-induced replication
Species: Danio rerio
Database: Gene Ontology annotations
Description: The error-free repair of a double-strand break in DNA in which the centromere-proximal end of a broken chromosome searches for a homologous region in an intact chromosome. DNA synthesis initiates from the 3' end of the invading DNA strand, using the intact chromosome as the template, and progresses to the end of the chromosome.
Identifier: GO:0000727
Parent terms: is a double-strand break repair via homologous recombination
Aspect: biological process
Evidence codes: IBA biological aspect of ancestor

Genes annotated directly: involved in, IBA (7):
cdc45, cdc7, gins4, mcm2, mcm3, mcmdc2, mus81
